Organism: Caenorhabditis elegans
Source: WormEnrichr library GO Biological Process AutoRIF
Set type: genes linked to the term through PubMed papers that mention both

Genes (14):
gtl-2, mec-10, cnx-1, itr-1, slo-2, gtl-1, pbo-4, F46C5.9, clhm-1, gon-2, unc-68, mec-4, nra-2, crt-1

Gene list: cellular calcium ion homeostasis (GO:0006874)
